Gene set: Cannabis Dependence
Species: Homo sapiens
Database: Enrichr library DisGeNET
Set type: genes associated with a disease
Resource: https://www.disgenet.org

Genes (31):
CALM1, CXCR6, MGLL, ANKK1, PENK, EDNRA, ADRA1A, HCRT, NRG1, BRS3, FKBP5, CALM2, AKT1, FDFT1, HTR1A, ADRA2B, CNR1, CAMK2B, GPR42, GABRA2, SSTR4, LPAR2, DRD2, AICDA, ANKFN1,
ABCB1, ACKR3, SCARB1, APOL2, GCC1, FAAH
